plexiform neurofibroma
Mus musculus, Alliance of Genome Resources disease annotations

A type of neurofibroma manifesting as a diffuse overgrowth of subcutaneous tissue, usually involving the face, scalp, neck, and chest but occasionally occurring in the abdomen or pelvis. The tumors tend to progress, and may extend along nerve roots to eventually involve the spinal roots and spinal cord. This process is almost always a manifestation of NEUROFIBROMATOSIS 1. (From Adams et al., Principles of Neurology, 6th ed, p1016; J Pediatr 1997 Nov;131(5):678-82)

Identifier: DOID:5151
Synonyms: Elephantiasis Neuromatosis; Pachydermatocele; Plexiform Neurofibromas; Plexiform Neuroma; Plexiform Neuromas; Tumor Royale
Parent terms: is a neurofibroma
Evidence codes: IEA electronic annotation

Associated genes (1):
- Nf1 (neurofibromin 1): implicated via orthology, IEA based on NF1 (Hsa)
